Organism: Homo sapiens
Source: ChEA3 tissue library, retina
Content: genes co-expressed with the factor in samples of this tissue

Co-expressed genes (300):
COL9A2 APLP1 FZD8 TMEM132A MAN1C1 DOK7 LGALS3BP RPL13AP17 TMEM117 GAS2L1P2 FBLN2 ROR2 SMIM43 CDO1 P4HTM TSPAN15 ELN TMEM151A CLIC6 PDPN CARNS1 SLC7A8 HSPB3 UPK3B SLC7A4
TMEM37 FAM174B CBX3P7 RPRM ENTREP1 SLC2A1 CLDN19 PLD3 CRISPLD1 CACFD1 TMEM72 FCGRT TM7SF2 SESN3 ZNF853 ART5 CYP27A1 PMEL TNNC1 CSPG5 GSX2 PLXNB1 KIF26B CDKN1C PLTP
FAAH PLAC9 TMEM86A MFAP2 TSPAN10 LRRN2 PIP5K1C ABCC5 ASAP3 GAL3ST2 KLHDC10 C1QTNF5 TMEM8B RP11-62H7.2 LMF1 IFTAP TPRN DBX2 KCND2 ABHD14A SPTBN2 TYR DUSP15 CST3 SLC30A10
ASB12 GDPD5 SFRP5 MYRF HSD17B2 COL9A3 FLRT3 PODNL1 UNC5D POMGNT2 RP11-3K24.1 AQP1 GAS2L1P1 RNF128 KLK11 GEM ARHGEF3 CA9 CDH3 SLC26A7 LRRC43 SHC2 IL17RD DPP7 TMEM255A
CHKA COL18A1 PLCD1 CRELD1 WBP1 PTGDS TRIL LHFPL6 TMEM98 MFRP DNAJC4 CADM4 HAND2 LRCOL1 COL8A2 SNRPGP3 IP6K3 SMO DAAM2 DVL3 TMEM191A LIPE EMC10 SLC35D3 SLC45A2
SPNS2 DIPK1A TEKT5 IL17RE ZNF672 SLC29A4 RDH5 FRZB SFTPD ADAMTSL4 CYTL1 CDK18 NPAS1 EMILIN3 PRSS30P AC007325.2 DIPK1B CDX1 LCN12 IGFALS FTLP14 SERPINF2 REEP5 TUBA8 GYG2
PRSS33 CAMSAP3 RP11-586K12.13 C22orf31 PVALEF PTK2B BBLN PPFIBP2 MMP15 BSG NOG ITGB4 EBF4 MEST SLC18A3 PCDHGA3 AL513122.2 C16orf96 ASPG EMID1 BBS1 ZMYND15 METTL24 MROH7-TTC4 LEFTY2
BIRC7 PIGS KLHL30 PCDH17 SCARB1 SDHDP6 PLBD1 IFT122 TUBB4A TMEM191B FOLR1 TMEM139 SULF1 CNMD SIRT2 FUZ RP11-369J21.13 LOXL4 PGAM2 SLC5A6 SELENOW RNF103 MFF BAIAP2 LRRC75B
GPR143 DUSP4 PRDM16 HDAC11 PLCE1 MEIS3P2 RENBP MYO7A TPD52L1 CNPY3 MPP2 UNC5B CPVL NAGLU ACP2 CHID1 AQP11 SOSTDC1 ACOX2 KLHL31 SLC2A12 TMEM235 SEMA4G BAIAP2L2 CERS1
CPZ PPP1R14A NECTIN1 SMIM1 CLDN3 BMF CFAP90 CYB5R1 SHISA5 TMEM88 GBGT1 BMP4 IL21 PYGM CERS4 NYX TMEM205 PARD3B LAMA2 CTSV GDF1 ERF ABCA2 RP11-644F5.10 COX4I2
GULP1 CHADL PPARGC1A DUSP16 AC004754.3 TTC9 BMP7 TBPL1 KCNQ1 AMIGO3 ZDHHC4 HIGD2A INPP5K SPNS3 COLEC12 RP4-740C4.5 GDF11 FGFRL1 KLHDC8B BTC CFHR1 CSF1R MTSS2 SNTA1 KRTAP7-1
CNNM3 TTLL4 CYB5D2 SERPINF1 TBC1D14 TMEM9 RFTN1 PLK5 TMEM254 SLC46A1 GPR137 PAK6 PHYHD1 RBP1 BCAM SEZ6L2 ECHDC3 RHOBTB2 GALNT18 HBZP1 TSPAN6 TSTD1 GLDC ANGPTL2 VGLL4

Transcription factor: LHX2 (LIM homeobox 2)
